Organism: Homo sapiens
Source: UniBind robust binding sites (part 10 of 13)
Method: ChIP-seq peaks with a well-placed motif match, within 1000 bases of a transcription start site; from most of the collection's experiments

Genes with a site, most supported first, continued:
RN7SL454P, AC022966.1, ENGASE, LINC01979, ENSG00000289689, ENSG00000280248, ENDOV, RNF213-AS1, ENSG00000280351, AC115099.1, TMEM105, NPB, PCYT2, ENSG00000263585, ENSG00000279372, AC132872.2, AC132872.3, LINC01970, TEX19, ENSG00000266575, IGLJCOR18, ENSG00000264575, AP001496.2, L3MBTL4, ENSG00000279885,
AP005202.1, RN7SL282P, LOC112577592, RPS4XP19, AP001033.2, TWSG1-DT, AP005432.2, AP001120.1, ENSG00000267333, MPPE1, AP001269.4, ENSG00000267480, ADGRA3P1, ENSG00000267733, CIDEA, LONRF2P1, LINC01906, ENSG00000265015, MIR320C1, MIR1-2, ENSG00000265758, AC091588.2, LINC02958, ENSG00000265750, ENSG00000264193,
ENSG00000263846, AC016382.1, TTR, LRRC37A7P, ENSG00000289064, AC009831.1, RPS15AP35, ASXL3, ENSG00000267642, AC104985.2, GALNT1, FHOD3, LOC105372068, CELF4, LOC124904288, AC100781.1, AC087683.2, AC023421.2, PSTPIP2, ENSG00000279354, KATNAL2, CTIF, ENSG00000279629, AC100778.2, ENSG00000202093,
RPL17-C18orf32, RPL17, SNORD58B, SKA1, ENSG00000267717, AC009271.1, AC012301.2, RNU6-219P, AC016229.2, LINC01903, LOC100131011, ENSG00000264699, AC005909.2, AC090337.1, ENSG00000266304, LOC124904358, AC090398.2, AC116003.3, ENSG00000276397, AC027575.2, AC093330.3, ENSG00000279077, AC114341.2, MIER2, POLRMT,
MISP, ENSG00000267530, LOC101928450, ADAMTSL5, AC012615.5, OAZ1, ENSG00000273734, LMNB2, LINC01775, ZNF556, ENSG00000288906, TLE6, GNA15, DOHH, ENSG00000252408, AC005954.2, AC016586.1, FSD1, AC104521.1, ENSG00000280239, PLIN4, PLIN5, LRG1, ENSG00000267385, MIR7-3,
ENSG00000290068, UHRF1, PSPN, DENND1C, MIR6791, SH2D3A, ARHGEF18, ENSG00000267852, ENSG00000268614, PRR36, LRRC8E, TIMM44, AC010336.8, CERS4, ADAMTS10, NFILZ, OR7D2, OR7D4, ENSG00000196605, LDLR, TMEM205, ELAVL3, ENSG00000289985, ZNF439, ENSG00000214189,
ENSG00000290812, ZNF709, ENSG00000269755, MAN2B1, WDR83, AC010422.7, RTBDN, LYL1, OR7A17, MIR1470, LOC100422106, CLEC4OP, ENSG00000288618, FAM32A, AC020908.2, HAUS8, AC020913.2, DDA1, ANO8, JAK3, IL12RB1, ENSG00000269145, CRLF1, GDF1, CERS1,
HOMER3, ENSG00000269019, RN7SL70P, CILP2, ZNF506, ENSG00000267581, ENSG00000268620, ZNF714, RPL36AP51, ZNF738, ZNF493, ZNF429, AC092279.1, ENSG00000279425, ENSG00000276030, ENSG00000267768, AC010511.1, AC020905.1, LINC00906, RN7SL340P, C19orf12, ENSG00000289030, RPL9P32, CEP89, FAAP24,
RHPN2, AC020910.2, LOC124904701, FXYD3, FXYD7, HSPB6, ENSG00000280194, ENSG00000266973, LINC01535, AC008395.1, MAP4K1-AS1, CAPN12, LGALS4, AC011455.6, AC010605.1, ZFP36, TIMM50, ENSG00000269519, EXOSC5, BCKDHA, B3GNT8, LINC01480, ARHGEF1, MIR4323, CEACAMP7,
PSG2, CEACAMP10, ENSG00000236123, ENSG00000204933, KCNN4, ZNF226, AC138470.2, ZNF227, ENSG00000224366, AC092306.1, NECTIN2, RELB, BLOC1S3, ERCC2, GPR4, AC074212.1, ENSG00000267395, IGFL2, IGFL2-AS1, ENSG00000277748, PNMA8A, PRKD2, ARHGAP35, CCDC9, AC008532.1,
INAFM1, MEIS3, TMEM143, SYNGR4, AC022154.1, LOC105372432, NUCB1, DHDH, NTF4, AC008687.3, ENSG00000283663, TRPM4, PTH2, MIR150, SCAF1, ENSG00000269352, AC008655.2, SPIB, MYBPC2, KLK14, AC063977.6, ENSG00000268711, AC018755.1, HAS1, ZNF350,
ZNF28, MIR515-2, RNU6-1041P, MIR519A2, SEPTIN7P8, PRKCG, CACNG7, TMC4, MIR4752, ENSG00000235681, LENG8, LAIR2, SYT5, SBK3, EDDM13, ZNF835, ENSG00000268407, ZIM2, ENSG00000268750, ZNF587B, ZSCAN18, ENSG00000268049, ENSG00000269473, CHMP2A, COLEC11,
LINC01249, AC108025.1, RPL6P4, ENSG00000239899, ENSG00000227718, RNU6-1288P, LOC105373440, MYCNOS, AC010745.5, AC008164.1, KCNS3, NT5C1B, NT5C1B-RDH14, ENSG00000213403, WDR35, WDR35-DT, GDF7, APOB, ENSG00000271629, AC012506.3, ENSG00000235497, HADHA, HADHB, OTOF, DPYSL5,
SLC30A3, ZNF512, ENSG00000259080, LINC01460, WDR43, SNORD53B, PCARE, LOC124907748, AC109642.1, ENSG00000230046, AL133243.2, RASGRP3, AC008170.1, RN7SL602P, ENSG00000196085, AC009229.1, ENSG00000213594, ENSG00000288994, LINC02613, ENSG00000271443, ENSG00000252473, MAP4K3-DT, TMEM178A, THUMPD2, SLC8A1,
LOC101929667, HNRNPA1P57, LINC01914, KCNG3, C1GALT1C1L, ENSG00000274547, AC009236.1, LINC01820, BCYRN1, ENSG00000234690, FBXO11, VN1R18P, LOC105374593, STON1-GTF2A1L, NRXN1, CHAC2, AC008280.3, RNU7-172P, CFAP36, LOC124900537, RNA5SP93, ENSG00000271115, ENSG00000233723, AC007381.2, PAPOLG,
AC010733.2, AC107081.2, TMEM17, AC092155.1, DBIL5P2, ENSG00000228872, AFTPH, ENSG00000260101, MIR4434, ARHGAP25, LINC01890, AC114802.1, GFPT1, NFU1, TIMCC, AC022201.2, AC005234.2, ADD2, TEX261, LOC105374796, ENSG00000258881, ENSG00000289327, PRADC1, RNA5SP97, DGUOK-AS1,
MTHFD2, LBX2, M1AP, LOC102724482, AC079117.2, ENSG00000286260, CTNNA2, KCMF1, RNU1-38P, CHMP3-AS1, CD8B, ENSG00000291013, ENSG00000290104, IGKV1-9, IGKV1-22, IGKV1D-22, IGKV6D-41, ENSG00000235147, CYP4F32P, FAM95A, SOWAHCP5, AC103563.2, ENSG00000288960, FAHD2A, RN7SL210P,
NCAPH, NEURL3, ARID5A, FAM178B, ENSG00000236847, ENSG00000270748, GPAT2P2, FAHD2B, ENSG00000279791, ANKRD36, ANKRD36B, RNU7-96P, CRACDL, RPL31, AC016738.1, TBC1D8, CREG2, MAP4K4, SLC9A4, SLC67A2, ENSG00000277527, AC108051.1, LOC124908058, FHL2, LINC01593,
ACTP1, SULT1C5P, ENSG00000233648, ENSG00000236307, ENSG00000231747, ACTR3, AC110769.2, DPP10-AS3, ENSG00000226856, CFAP221, TMEM177, LINC01823, AC023347.1, ENSG00000290113, GPR17, AMMECR1L, AC073869.5, ENSG00000232474, MIR3679, ENSG00000234060, RAB3GAP1, R3HDM1, ZRANB3, SPOPL, ENSG00000235232,
LRP1B, ENSG00000232606, ENSG00000287115, ENSG00000229143, ENSG00000281469, CACNB4, ENSG00000234272, GALNT13, ERMN, RNU2-21P, ITGB6, AC092153.1, LOC100131736, TBR1, KRT18P46, EIF3EP3, SPC25, ENSG00000214369, ENSG00000227176, CYBRD1, RAPGEF4-AS1, LOC100289479, ENSG00000227180, CHRNA1, HOXD1,
HAGLR, MIR7704, ENSG00000279160, AC019080.4, AGPS, SESTD1, MIR1258, AC009478.1, SCHLAP1, FRZB, NCKAP1, ENSG00000282836, LOC124900529, IMPDH1P10, ENSG00000235579, SUMO1, LOC729532, ICOS, AC009965.1, NRP2, RPL27P8, ENSG00000277502, ADAM23, ENSG00000237892, AC007038.2,
ENSG00000288732, AC108066.1, SNORA70I, RPL10P6, LOC102724849, PECR, TMEM169, LINC01280, ENSG00000287498, STK36, WNT6, LINC01494, MIR3131, CHPF, INHA, ENSG00000231802, AC093843.1, AC093843.2, TMEM256P2, RPL23AP28, KCNE4, ENSG00000226539, ENSG00000230621, SCYGR1, SCYGR2,
LINC01807, SLC16A14, SP140L, ENSG00000279964, AC009407.1, ATG16L1, UGT1A12P, ENSG00000228445, UGT1A1, ENSG00000231032, RNU7-127P, AC012076.1, ERFE, MIR4441, AC124861.1, ENSG00000235151, ENSG00000289556, CSNK2A1, RNU6-917P, SF3A3P1, LINC01730, TRMT6, MCM8, ENSG00000286235, ENSG00000230750,
AL109837.3, RNU6-115P, PPIAP17, RRBP1, DZANK1, AL136090.1, INSM1, ENSG00000289590, LOC105372564, ENSG00000279164, AL390037.1, LINC01431, CST13P, AL035252.5, ENSG00000236542, ENSG00000175170, RNA5SP528, XKR7, TM9SF4, AL121583.1, SNTA1, E2F1, PXMP4, MAP1LC3A, ENSG00000231034,
GGT7, MIR499A, MIR499B, SPAG4, RAB5IF, SAMHD1, MROH8, TGM2, AL031651.2, AL391095.3, SNORA71D, EMILIN3, RN7SL666P, MYBL2, GTSF1L, FITM2, LINC01260, PABPC1L, ENSG00000283142, LOC101929863, ENSG00000233352, AL031663.3, WFDC6, ENSG00000291238, ENSG00000229900,
CDH22, ZNF334, LOC101927377, ENSG00000289329, AL121888.1, AL035106.1, AL133342.1, SNORD12, ENSG00000277967, RNU6-919P, KRT18P4, LINC01273, RN7SL672P, ATP9A, SALL4, ENSG00000241721, CYP24A1, ENSG00000280387, ENSG00000218018, CTCFL, AL354984.2, AL050327.1, MIR298, MIR548AG2, ENSG00000236527,
GID8, FLJ16779, HELZ2, SLC2A4RG, ENSG00000231208, RNU1-134P, ZNF512B, C20orf204, ENSG00000286146, ENSG00000275945, ENSG00000273872, ENSG00000228600, ENSG00000279390, MIR125B2, FDPSP6, LINC00515, RNGTTP1, LOC124905067, ENSG00000174680, ENSG00000228941, LOC124900469, ENSG00000234107, EPCIP, ATP5PO, AP000696.2,
AP001429.1, VPS26C, AP001412.1, AP001407.1, DSCR4, DSCR8, AP001434.1, ENSG00000231123, ENSG00000235888, DSCAM-AS1, DSCAM-IT1, DSCAM, LINC00323, MX2, AP001615.1, TFF2, RSPH1, LOC124905068, ENSG00000289857, ENSG00000182912, KRTAP10-2, PICSAR, MIR6815, AP001476.3, LSS,
MCM3AP-AS1, ENSG00000289511, ENSG00000283023, DUXAP8, ENSG00000239435, ENSG00000290416, TPTEP1, AC007064.2, IL9RP6, MIR3198-1, ENSG00000236890, USP18, ENSG00000286367, TBX1, RPL8P5, MIR1286, THAP7-AS1, LOC107985532, MIR301B, AP000553.9, ENSG00000224086, IGLVI-70, ENSG00000233720, IGLV6-57, ENSG00000253126,
IGLV1-51, IGLV1-40, IGLV2-33, BCRP4, ENSG00000253822, IGLV3-21, IGLC5, ENSG00000234928, CHCHD10, MMP11, AL022323.5, LOC105372969, ENSG00000285690, IGLL3P, Z98949.3, CCDC117, KREMEN1, RASL10A, LOC102723305, NEFH, AC000035.1, THOC5, NIPSNAP1, AC004882.3, CASTOR1,
RNF215, GAL3ST1, RN7SL20P, SLC5A1, TIMP3, MTCO2P20, MTCO1P20, MIR6819, MYH9-DT, ENSG00000235237, LGALS1, POLR2F-AS1, AL031587.2, KCNJ4, KDELR3, CBY1, FAM227A, APOBEC3A, APOBEC3C, ENSG00000284554, ENSG00000225720, LOC101927202, ENSG00000279833, SGSM3, MIR6889,
C22orf46P, SHISA8, MIR378I, SERHL2, TTLL1-AS1, SCUBE1, PRR5-ARHGAP8, ARHGAP8, MIR1249, ENSG00000235347, MIR3619, ENSG00000230634, TAFA5, MIR3667, ENSG00000213279, ENSG00000226954, PANX2, AL022328.1, ADM2, KLHDC7B, RABL2B, RPL23AP82, ENSG00000288831, ENSG00000275981, EGOT,
AC026202.2, CPNE9, SLC6A11, SLC6A1-AS1, HRH1, CSTBP1, TIMP4, TMEM40, FBLN2, ENSG00000287059, RBSN, ENSG00000289750, ZNF385D, NR1D2, RNA5SP125, OXSM, ENSG00000223968, ENSG00000271943, KLHL25P1, GADL1, OSBPL10-AS1, SDAD1P3, STAC, CX3CR1, RNU4-56P,
ENSG00000252409, RPL36P20, AC006058.3, AC006058.1, ENSG00000280435, CCR9, ENSG00000236930, ENSG00000283877, TMIE, NBEAL2, MRPL57P3, CDC25A, ENSG00000229759, CIMIP7, NICN1, ENSG00000283189, BSN, BSN-DT, RNF123, MST1, GMPPB, INKA1, SLC38A3, MIR6872, RPL29,
ENSG00000285685, DUSP7, BAP1, ENSG00000272305, CACNA2D3, AC121764.1, ENSG00000239801, CFAP20DC-AS1, RNU2-10P, THOC7, ADAMTS9-AS2, ADAMTS9, LOC105377155, ENSG00000272710, ENSG00000290410, CLUHP10, MIR1324, FRG2C, LINC00960, ZNF717, AC108752.1, ENSG00000243694, LINC02025, POU1F1, RNU6-488P,
ENSG00000239614, LINC00879, ENSG00000285635, FILIP1L, ENSG00000241754, AC117435.1, ENSG00000239455, IFT57, HHLA2, LINC01205, ENSG00000230618, RNU6ATAC15P, ZBED2, GCSAM, TBILA, LINC02044, SPICE1, ENSG00000285943, ENSG00000241295, GAP43, B4GALT4-AS1, ARHGAP31-AS1, POGLUT1, CD80, NR1I2,
MTCO1P29, MTCO2P29, NAP1L1P3, FBXO40, KPNA1, LOC107984000, LINC02035, CCDC14, MIR5002, DAGARR, SNX4, LOC105374312, ENSG00000284660, CHST13, ENSG00000280053, PODXL2, ENSG00000285600, LINC01565, RN7SL698P, ENSG00000290241, AC108673.2, ENSG00000289351, PLXND1, LOC124906284, ENSG00000249846,
ENSG00000250129, AC022296.4, AC010207.1, ENSG00000214283, ESYT3, ENSG00000276304, ENSG00000201600, RPL23AP41, AC108727.2, RNU6-509P, PCOLCE2, U2SURP, U2SURP-AS1, AC018450.1, SLC9A9, LARP7P4, ENSG00000279320, RNU6-428P, ENSG00000289451, ENSG00000244668, LOC101928105, AC078788.2, LINC02877, AC091607.2, SLC66A1LP,
ENSG00000241383, AC073288.1, ENSG00000279862, LINC02068, SPATA16, ENSG00000237645, AC026355.3, ZMAT3, ENSG00000145075, SOX2, ENSG00000289435, AC021055.1, RPL34P10, HRGP1, ENSG00000226652, SNORD2, RPL39L, RTP2, ENSG00000238077, RNU1-20P, AC069421.3, ENSG00000229155, ENSG00000225742, LINC02037, ENSG00000229325,
ACAP2, ENSG00000289747, SDHAP1, SLC51A, UBXN7-AS1, MELTF, ENSG00000226435, ENSG00000291192, ENSG00000236246, ZNF876P, TMEM271, AC147067.1, AL136360.2, ENSG00000249047, AL645924.1, ENSG00000287786, KIAA0232, HTRA3, ENSG00000249334, BOD1L1, MIR5091, ENSG00000250634, C9orf78P2, AC099550.1, FBXL5,
ENSG00000250039, GBA3, RN7SL16P, LGI2, SLC34A2, AC109349.1, PCDH7, LINC02506, AC110790.1, LOC651644, ARAP2-AS1, PTTG2, LOC105374409, ENSG00000248227, RNA5SP158, TLR10, WDR19, ENSG00000249207, RFC1, KLB, ENSG00000271278, ENSG00000287182, LINC00682, SHISA3, CORIN,
SCFD2-AS1, AC110792.3, GSX2, IGFBP7, AC111197.1, AC107396.1, AC093857.1, AC096721.1, ENSG00000251427, ODAM, JCHAIN, RNU6ATAC5P, AC110760.1, LOC100421141, ENSG00000248408, LOC124900174, PRDM8-AS1, FGF5, BMP3, COPS4, ENSG00000250546, WDFY3-AS1, ENSG00000289034, PYURF, PIGY,
PIGY-DT, ENSG00000276003, RN7SKP248, GRID2, LINC01217, MIR1255A, BANK1, ENSG00000286124, AC096577.1, ENSG00000250740, COL25A1-DT, ENSG00000248200, ENSG00000251312, TUBB8P3, ANK2, LOC105377378, TRAM1L1, MYOZ2, GTF2IP12, ENSG00000291203, NDNF, ENSG00000224786, AC108075.1, PPIAP76, AC133530.1,
AC097462.3, PLK4, AC078850.2, AC082650.2, ENSG00000287924, MGARP, NAA15, LINC02276, TTC29, AC092435.3, ENSG00000250354, ENSG00000287292, ENSG00000270681, ENSG00000251455, PLRG1, FNIP2, SPMIP2, NPY1R, TKTL2, ENSG00000221891, ENSG00000229204, ASB5, AC108142.1, LINC02363, TRPC6P7,
HELT, LTO1P1, COPS3P1, FRG1, FRG1-DT, AC026740.1, TERT, LINC01511, MIR4277, IRX4-DT, ADCY2, AC025174.1, LINC02226, MIR4458HG, AC091965.1, ENSG00000250662, MIR887, ENSG00000243538, LINC02218, TAF11L3, H3Y1, ENSG00000233974, PRDM9, RN7SKP207, CDH6,
RPL5P14, TARS1, ENSG00000249572, SLC45A2, ENSG00000290548, AC025754.1, AC008957.2, RNU7-75P, OSMR, ENSG00000249740, C9, ENSG00000289699, LINC00604, ENSG00000248120, PLCXD3, ENSG00000249266, FGF10, FGF10-AS1, ISL1, PELO-AS1, ITGA2, ITGA2-AS1, ENSG00000249069, MTREX, ENSG00000279883,
ENSG00000249410, AC008914.1, RPL17P22, ENSG00000248652, ACTBL2, LOC101928505, GAPT, PDE4D-AS1, MIR582, ENSG00000273701, ENSG00000275634, LOC105378998, ENSG00000236068, ENSG00000269961, AC024581.1, ENSG00000215006, OCLN, ENSG00000248942, LINC01333, IQGAP2, CRHBP, TBCA, ENSG00000250330, THBS4-AS1, RNU6-448P,
RNU6-606P, AC020930.1, ENSG00000249514, PCBP2P3, ENSG00000276426, ARB2A, ARB2A-DT, AC008840.1, ENSG00000272021, AC104123.1, PCSK1, AC020900.1, RGMB-AS1, ST8SIA4, ENSG00000289912, EFNA5, ENSG00000248867, AC094104.1, AK3P4, AC010267.1, RPL35AP15, ENSG00000251477, ENSG00000249551, AC008574.1, LOC102467226,
RPL18P3, SNCAIP, PRDM6, PRDM6-AS1, LOC107986448, ENSG00000249950, HNRNPKP1, MIR4633, ENSG00000249421, ENSG00000251680, ENSG00000249312, CSF2, AC063976.1, TH2LCRR, RNA5SP192, LOC105379178, ENSG00000280104, TCF7, RPS13P6, ENSG00000250564, RNU6-757P, MTND5P11, SLC25A48-AS1, AC106791.2, ENSG00000287067,
SNHG4, RNA5SP195, SLC23A1, PSD2-AS1, ENSG00000254363, ANKHD1-DT, RPL36P11, PCDHB10, ENSG00000289306, ENSG00000201423, PRELID2, STK32A, SPINK1, AC011352.1, AC011352.3, SPINK7, SH3TC2, MIR584, SH3TC2-DT, ENSG00000253865, ENSG00000248696, IRGM, GPX3, SLC36A3, LOC100420127,
AC011337.1, AC011374.1, AC091962.1, AC008625.1, MRPL22, RNU6-556P, HAVCR1, HAVCR2, ENSG00000253653, AC025437.3, AC091979.2, FABP6, LINC02159, GABRA1, GABRG2, LOC102546299, RARS1, SLIT3, MIR378E, ENSG00000249601, AC011410.1, ENSG00000253445, AC008429.3, MSX2, DRD1,
THOC3, AC113391.1, RAB24, PRELID1, DBN1, RPL19P9, N4BP3, PHYKPL, AACSP1, ZNF454, CBY3, MGAT4B, RASGEF1C, BTNL8, BTNL9, ENSG00000250900, AL357054.3, ENSG00000287293, AL033381.1, AL033381.3, ENSG00000289842, FOXQ1, AL031768.2, ENSG00000230438, FAM50B,
ENSG00000288548, ENSG00000203498, ENSG00000238221, ENSG00000219993, BMP6, ENSG00000285216, SLC35B3, MAK, ERVFRD-1, LOC124900221, ENSG00000215124, EDN1, PHACTR1, ENSG00000145979, ENSG00000289257, FAM8A1, AL357052.1, ENSG00000217314, KRT8P43, AL160400.1, AL133268.2, AL022170.1, ENSG00000217408, U91328.3, H3C2,
PRSS16, AL021918.3, AL009179.3, H3C12, OR2W2P, ZSCAN9, ENSG00000286819, Z98745.2, SCAND3-AS1, ENSG00000287279, ZNF311, LINC03003, LINC02829, SNORD32B, RPL13AP, ZDHHC20P1, AL645939.5, HLA-V, HLA-J, POLR1H, POLR1HASP, ENSG00000278773, RNF39, TRIM31-AS1, TRIM40,
TRIM10, ENSG00000236405, PPP1R18, NRM, HLA-C, ENSG00000288813, HLA-B, MICA, ENSG00000288587, MICB, LY6G5C, HSPA1A, HSPA1L, HSPA1B, ENSG00000289829, CYP21A1P, PBX2, HLA-DQB1, HLA-DQB2, PSMB8-AS1, PSMB8, RNY4P10, TAPBP, MIR5004, ENSG00000233183,
LINC01016, PACSIN1, ANKS1A, MIR7111, AL033519.5, LOC124900228, ENSG00000288747, CLPSL2, ENSG00000285888, ENSG00000226976, TBC1D22B, TMEM217, TMEM217B, CCDC167, ENSG00000231150, KCNK17, DAAM2-AS1, C6orf132, ENSG00000289216, TRERF1, ATP6V0CP3, PPP2R5D, PPP2R5D-DT, ENSG00000219222, AARS2,
CYP39A1, SLC25A27, PGK2, LOC101927020, RN7SL580P, PKHD1, ENSG00000289276, GSTA5, AL034374.1, HCRTR2, RPL17P26, BAG2, ENSG00000226803, ENSG00000220030, ENSG00000262566, RPL7AP34, RPL9P18, RNU7-66P, ENSG00000227706, AL713998.4, ENSG00000230910, LOC127898563, MIR30A, KCNQ5, ENSG00000285844,
MTO1, COX7A2, SENP6, ENSG00000217488, LOC100422671, ELOVL4, LOC124901351, RPSAP72, ENSG00000286875, CEP162, HTR1E, ENSG00000217776, PNRC1-DT, PM20D2, PM20D2-AS1, ENSG00000237027, ENSG00000289988, MAP3K7, ENSG00000219387, FBXL4, ENSG00000232699, U4, ENSG00000233511, ENSG00000228976, RNU6-960P,
CCN6, LOC101927664, FCF1P10, ENSG00000219619, CALHM4, ENSG00000219703, LOC107986524, CLVS2, AL591428.1, HDDC2, HEY2, RSPO3, RPL5P18, RPL17P23, THEMIS, SAMD3, TMEM200A, ARG1, ENSG00000280155, AL078590.1, AL596188.1, MYB, PDE7B, ENSG00000286646, ENSG00000230533,
LINC02539, ENSG00000274594, ENSG00000216802, TXLNB, LINC01625, VTA1, NMBR, LOC153910, AL023584.2, ENSG00000232618, TUBB8P2, ENSG00000289850, LRP11-AS1, AL355497.2, AL450344.2, AL355297.2, MIR4466, AL360169.2, AL360169.1, SLC22A3, PACRG-AS1, QKI, ENSG00000270419, AL450345.1, C6orf118,
RNU6-730P, ENSG00000280991, GPR31, LINC02538, ENSG00000287594, AL606970.5, LOC101929460, AL009176.1, AL135910.1, LOC102724511, LOC105378153, AL731684.1, ELFN1, SNX8, CYP3A54P, RN7SL556P, ZNF853, ZNF12, LOC107986763, AC004948.1, RPL23AP51, LOC124901860, ENSG00000236414, SOSTDC1, TWIST1,
AC003986.3, MACC1-OT1, MACC1, GIRGL, ENSG00000285592, GPNMB, ABCE1P1, AC091705.1, ENSG00000290106, ENSG00000288962, ENSG00000214869, ENSG00000272801, ENSG00000273433, ENSG00000278020, AC004080.2, EVX1, EVX1-AS, LOC128966558, ZNRF2, FLJ20712, DPY19L1, GPR141, ENSG00000290149, VPS41, POU6F2-AS1,
RN7SL496P, BLVRA, YKT6, MYO1G, ENSG00000224547, LOC730338, AC020743.1, IKZF1, LOC124901632, AC099681.2, ZNF713, ENSG00000249773, MRPS17, LOC650226, LOC101928401, ENSG00000223476, ENSG00000224365, RNU6-313P, SBDS, RNU6-229P, STX1A, ELN, AC211433.2, ENSG00000242073, POM121C,
PMS2P3, ENSG00000225726, ENSG00000237620, RNU6-337P, RNU6-849P, DDX43P3, ENSG00000230244, GRM3, COX6A1P7, ANKIB1, KRIT1, ENSG00000285953, ENSG00000289027, RNU6-10P, SAMD9, ENSG00000237729, TAC1, ENSG00000272647, LOC100128334, MIR25, MIR93, MIR106B, LAMTOR4, ENSG00000288976, ENSG00000289760,
ALKBH4, LRWD1, RELN, RPL36P12, LAMB4, NRCAM, ENSG00000279043, DOCK4-AS1, TES, CAV2-DT, MIR6132, ENSG00000274344, ANKRD7, LRRC4, PRRT4, RNU6-177P, SMO, ENSG00000286722, UBE2H, ENSG00000244036, ENSG00000229858, H4P1, LOC101928782, ENSG00000230101, STMP1,
SLC13A4, CHRM2, PARP12, RNU6-85P, TMEM178B, NDUFB10P2, CLEC5A, TRBV4-2, TRBV12-1, TRBV13, TRBV11-3, TAS2R39, EPHA1-AS1, EPHA1, ENSG00000270729, OR2A12, RNU6ATAC40P, DUTP3, ENSG00000288997, ENSG00000188707, ACTR3C, LRRC61, EIF2AP2, GIMAP3P, ENSG00000289052,
KCNH2, TMUB1, GBX1, WDR86, CCT8L1P, LOC124900247, ENSG00000236408, AC099552.3, EN2-DT, MIR595, FAM87A, CLN8-AS1, MIR7160, MCPH1, MCPH1-DT, LOC124901872, AF233439.2, DEFA4, ENSG00000284620, FAM66B, FAM90A10, ENSG00000291048, CLDN23, ENSG00000270966, PPP1R3B-AS1,
TNKS, SOX7-AS1, NEIL2, DEFB135, ENSG00000255174, ENSG00000284610, MIR5692A2, AC106845.1, ENSG00000253257, SGCZ, FGF20, AC124069.1, LPL, AC021613.1, LINC03093, NPM2, FHIP2B, ENSG00000254272, BIN3, EGR3, PEBP4-AS1, LOC254896, ENSG00000284956, LOXL2-AS1, ENSG00000289461,
ADAM28, SDAD1P1, RNU6-178P, AC025871.3, ENSG00000288735, RBPMS-AS1, ENSG00000253204, ENSG00000247134, ENSG00000253569, AC090993.1, ADGRA2, AP006545.3, AC084024.3, RNU6-323P, AC067817.1, ADAM9, TM2D2, ADAM32, ZMAT4, ENSG00000253396, NKX6-3, ENSG00000253186, LINC02947, PXDNL, ENSG00000270980,
AC018607.1, AC013644.1, LINC01606, AC113143.3, BHLHE22-AS1, PDE7A, ADHFE1, ENSG00000285791, AC009879.4, LINC01603, LOC100288097, ENSG00000287230, AC104012.1, AC111149.2, AC087672.1, MIR2052, LINC01111, ENSG00000254305, AC062004.1, AC036214.2, RPSAP47, AC012533.1, ENSG00000253677, AC009902.3, ENSG00000254151,
ENSG00000240427, ENSG00000251521, LOC105375635, ENSG00000289502, AC104211.4, AC010834.1, AC084346.1, ENSG00000254387, RPS4XP10, VIRMA, VIRMA-DT, ENSG00000254190, AC083836.1, AP003465.2, ENSG00000270861, RPL30, ENSG00000235683, SNORD77B, LOC105375671, RN7SL563P, ENSG00000236939, SLC25A32, DCAF13, ENSG00000279138, ANGPT1,
MIR2053, CSMD3, AC055788.1, RAD21, RAD21-AS1, MIR3610, SNTB1, ENSG00000272502, KLHL38, FER1L6-AS2, ZNF572, LINC00861, ENSG00000253543, PRNCR1, LOC105375754, LINC02912, MIR1208, ENSG00000229140, LOC124902027, LOC105375759, TMEM71, ENSG00000289316, DPPA3P7, ENSG00000225259, ENSG00000271240,
ENSG00000253915, AC107375.1, ENSG00000279786, AC011676.4, ASTILCS, ADGRB1, SLURP1, LY6S, ZFP41, ENSG00000264668, LOC100310756, MROH6, ENSG00000254973, NRBP2, AC109322.2, CPSF1, AC233992.3, ZFTRAF1, AC084125.1, TMEM276-ZFTRAF1, TMEM276, RECQL4, LRRC14, ARHGAP39, ZNF16,
AL449043.1, KANK1-AS1, PLPP6, ECM1P1, ENSG00000234534, RLN1, PDCD1LG2, ENSG00000231381, AL354694.1, ENSG00000223672, AL360089.1, NFIB-AS1, ZDHHC21, TTC39B, SNAPC3, BNC2-AS1, RPS6P10, AL161909.2, AL391834.3, ENSG00000231909, SLC24A2, AL158077.2, MIR4473, IFNW1, AL449423.1,
ENSG00000284418, RNA5SP280, CTAGE12P, AL162388.2, RNA5SP281, B4GALT1, B4GALT1-AS1, AL356489.1, PRSS3, KIF24, SPMIP6, ENSG00000230729, ATOSB, GBA2, RGP1, SPAG8, OR2S2, GNE, ENSG00000125385, ENSG00000232920, ENSG00000204860, MIR1299, SPATA31A7, LINC01410, LOC124906869,
LERFS, TMEM252-DT, LINC01506, RNU6-820P, TJP2, MAMDC2-AS1, RN7SL726P, ANXA1, AL451127.1, ENSG00000224825, RPS20P25, IDNK, UBE2V1P10, AL353743.2, KIF27P2, GAS1, GAS1RR, ENSG00000219928, CDK20, LOC124902204, MIR4289, SHC3, SYK, ENSG00000229694, FGD3,
MIRLET7A1HG, ENSG00000286850, MIR27B, MIR3074, MIR24-1, HABP4, FOXE1, PTCSC2, GABBR2, MSANTD3, TMEFF1, ENSG00000286243, NIPSNAP3A, ENSG00000286536, ENSG00000228948, ZNF462, LOC100288416, FRRS1L, MTND2P11, PTPN3, TXNDC8, RPS21P5, ZNF883, ENSG00000291094, ORM2,
AKNA, TNC, ENSG00000226604, RN7SL181P, GGTA1, LHX6, ENSG00000232387, ENSG00000225078, MIR601, AC006450.1, RNU6-1020P, ENSG00000287782, ENSG00000227068, PBX3, ST6GALNAC6-1, NAIF1, MIR199B, MIR3154, GOLGA2, SWI5, AL158151.4, IER5L, FNBP1, NCS1, LOC128092248,
AIF1L, TTF1, CFAP77, SURF1, SURF2, SLC2A6, FAM163B, LINC02907, CCDC187, EGFL7, SNORA17A, ENSG00000281808, LCN15, GRIN1, RNF208, CACNA1B, ENSG00000278130, MT-TV, MT-RNR2, MT-CO2, MT-ATP6, MT-TS1, MT-TD, MT-TK, MT-ATP8,
PLCXD1, ENSG00000169093, CD99P1, MIR6089, LINC03112, ARSH, ENSG00000228459, PRKX, ANOS1, ENSG00000289959, FANCB, AP1S2, LOC124905266, ENSG00000235211, EIF1AX, PHEX, PCYT1B, PRRG1, ENSG00000250349, DYNLT3, AL121578.3, ENSG00000224339, H2AP, RPGR, CXorf38,
FUNDC1, ENSG00000231566, RP2, RNU12-2P, SYN1, WAS, PQBP1, TIMM17B, GPKOW, PLP2, ENSG00000286181, ENSG00000290184, CCNB3, ENSG00000238190, GSPT2, KANTR, RPSAP62, AL356317.2, HEPH, KIF4A, PDZD11, LOC107985688, INGX, LOC100289206, NHSL2,
RTL5, RPS4X, LOC124905290, JPX, ENSG00000274430, ENSG00000276784, ENSG00000224430, RN7SL648P, MIR374A, UPRT, PBDC1, MIR384, COX7B, APOOL, SYTL4, CSTF2, TRMT2B, ZMAT1, ENSG00000223546, TCEAL9, TCEAL4, RPL18AP14, ENSG00000256709, CLDN2, MORC4,
RBM41, LOC101928335, PSMD10, ATG4A, GUCY2F, CHRDL1, FCF1P4, MIR1298, NUDT19P6, RHOXF1P2, RHOXF1-AS1, ZBTB33, RNU7-68P, AC002377.1, DCAF12L1, LOC100420320, SMARCA1, ENSG00000235189, ENSG00000271677, TFDP3, PABIR3, RTL8C, SMIM10L2B, ENSG00000228372, CT55,
LOC124905271, HTATSF1, ENSG00000225125, SNORD61, ENSG00000291054, ENSG00000252719, IDS, TMEM185A, TREX2, HAUS7, ENSG00000260081, CCNQ, PNCK, PLXNB3, SRPK3, PDZD4, LAGE3, UBL4A, G6PD, ENSG00000224069, TMLHE, DPH3P2, TRPC6P1, RNU6-1334P, RPS4Y1,
AC006040.1, ENSG00000233070, PRKY, ENSG00000289826, DDX3Y, UTY, AC011751.1, ENSG00000235479, ENSG00000228764, ENSG00000224482, ENSG00000235857, MTND2P28, MTND1P23, ENSG00000230092, FAM87B, ENSG00000290784, FAM41C, TTLL10, MIR6726, ANKRD65, ATAD3A, ENSG00000274481, ENSG00000269737, ENSG00000233542, GABRD,
LOC124903824, PLCH2, AL139246.4, AL592464.1, PRDM16, ARHGEF16, AL512413.1, ENSG00000233304, LINC02781, BX005132.1, AL139823.1, ENSG00000285629, GPR153, RNU1-8P, ENSG00000237728, ENSG00000225126, UTS2, MIR6728, AL139424.3, TARDBP, FBXO2, FBXO44, NPPB, SBF1P2, PLOD1,
TNFRSF8, PDPN, ENSG00000278480, AL031283.3, ENSG00000235084, ENSG00000237301, PLEKHM2, UQCRHL, ENSG00000270620, SRARP, HSPB7, AL451042.1, LINC01772, AL137798.1, ENSG00000268869, SDHB, PADI2, AL590644.1, IGSF21, KLHDC7A, AKR7A3, MICOS10-DT, ENSG00000270136, HTR6, AL139254.1,
ENSG00000289402, KIF17, RNU7-200P, AL031005.2, ECE1-AS1, ENSG00000176378, LINC02596, ENSG00000285794, C1QA, ENSG00000289692, MIR4253, AL109936.6, AL109936.2, ASAP3, MDS2, IFNLR1, MIR6731, AL445471.2, MIR4425, SYF2, AL031432.4, RNU6-110P, C1orf232, ENSG00000278572, ZNF683,
LIN28A, RPL17P9, LOC124904769, RNU6-48P, ENSG00000241547, FGR, ENSG00000235912, AL445490.1, CHMP1AP1, ENSG00000238231, ENSG00000228943, ENSG00000214812, PTAFR, ENSG00000231468, ENSG00000279443, SNORA61, TMEM200B, MECR, LINC01756, AC092265.1, ENSG00000231251, ENSG00000237329, FABP3, LDC1P, HCRTR1,
AL136115.2, AL445248.1, CCDC28B, EIF3I, MARCKSL1, SYNC, AL513327.3, HSPD1P14, CSMD2, MIR552, GJB5, DLGAP3, LOC105378644, LOC100128093, COL8A2, CSF3R, GRIK3, ENSG00000214141, FHL3, MIR3659, AL390839.2, ENSG00000235549, SNORA55, ENSG00000225333, ENSG00000289711,
OXCT2, ENSG00000229213, LINC02811, ENSG00000228477, PPT1, COL9A2, ENSG00000290111, AL031985.3, ENSG00000236505, AL356379.2, GTF2F2P2, LOC100128362, AL391730.2, ENSG00000287587, CLDN19, SVBP, ATP6V0CP4, AC099795.1, RNA5SP47, AL604028.1, COX7BP4, LURAP1, ENSG00000291138, MKNK1-AS1, ENSG00000236476,
ENSG00000259832, CYP4A27P, ENSG00000225506, AL135960.1, RPL21P24, TRABD2B, ENSG00000279214, RNU6-723P, ELAVL4-AS1, AL049637.2, FAF1-AS1, C1orf185, ENSG00000213478, RNU6-877P, RNU6-1281P, ENSG00000230604, ENSG00000224680, GPX7, SHISAL2A, ENSG00000233664, ZYG11B, ENSG00000230953, ENSG00000226147, ENSG00000236360, PODN,
ENSG00000227644, CPT2, AL606760.2, LRP8, RNU7-95P, ENSG00000225183, SSBP3, LINC01753, RPL23AP85, ENSG00000236341, DAB1, DAB1-AS1, AL136985.2, ENSG00000223920, RN7SL180P, RPS15AP7, RPSAP65, ENSG00000276884, ROR1-AS1, AL357078.2, MIR101-1, ENSG00000235804, DNAJC6, ENSG00000290094, RN7SL854P

Transcription factor: AR (androgen receptor)
